Organism: Mus musculus
Source: miEAA, NPInter mature

microRNAs (16):
- mmu-miR-1933-3p
- mmu-miR-376b-3p
- mmu-miR-466a-3p
- mmu-miR-376c-3p
- mmu-miR-218-1-3p
- mmu-miR-297a-5p
- mmu-miR-297c-3p
- mmu-miR-449a-5p
- mmu-miR-140-5p
- mmu-miR-1187
- mmu-miR-674-3p
- mmu-miR-186-3p
- mmu-miR-466c-3p
- mmu-miR-466e-3p
- mmu-miR-297b-3p
- mmu-miR-466b-3p

microRNA set: Sparc
